# CAPAN-2

Organism: Homo sapiens
Source: Harmonizome dataset COSMIC Cell Line Gene CNV Profiles
Set type: cell line
Association: gene-cell line associations by copy number variation of gene across cell lines
Measurement: copy number variation by microarray

Low copy number (1):
RHD
